# nephronophthisis 7

Organism: Xenopus tropicalis
Source: Alliance of Genome Resources disease annotations
Evidence codes: IEA electronic annotation

A nephronophthisis that has material basis in homozygous mutation in the GLIS2 gene on chromosome 16p13.

Associated genes (1):
- glis2 (GLIS family zinc finger 2): implicated via orthology, IEA based on GLIS2 (Hsa), Glis2 (Mmu)

Identifier: DOID:0111116
Synonyms: NPHP7
Parent terms: is a nephronophthisis
